siRNA-mediated gene silencing by mRNA destabilization (GO:0090625)
Homo sapiens, miEAA, GO Annotations indirect mature

microRNAs (555):
hsa-let-7a-5p, hsa-let-7b-5p, hsa-let-7c-5p, hsa-let-7d-5p, hsa-let-7e-5p, hsa-let-7f-5p, hsa-let-7g-5p, hsa-let-7i-5p, hsa-miR-1-3p, hsa-miR-100-3p, hsa-miR-101-3p, hsa-miR-103a-3p, hsa-miR-106a-3p, hsa-miR-106a-5p, hsa-miR-106b-5p, hsa-miR-107, hsa-miR-10b-3p, hsa-miR-1178-3p, hsa-miR-1193, hsa-miR-1207-5p, hsa-miR-122-5p, hsa-miR-1226-5p, hsa-miR-1237-3p, hsa-miR-124-3p, hsa-miR-1245a,
hsa-miR-1248, hsa-miR-1249-5p, hsa-miR-1251-5p, hsa-miR-1255a, hsa-miR-1255b-5p, hsa-miR-125a-3p, hsa-miR-126-5p, hsa-miR-1275, hsa-miR-1286, hsa-miR-129-5p, hsa-miR-1295a, hsa-miR-1298-3p, hsa-miR-1304-3p, hsa-miR-1306-5p, hsa-miR-130a-3p, hsa-miR-130b-3p, hsa-miR-132-3p, hsa-miR-1321, hsa-miR-1324, hsa-miR-1343-3p, hsa-miR-1343-5p, hsa-miR-137-3p, hsa-miR-138-5p, hsa-miR-143-5p, hsa-miR-144-3p,
hsa-miR-145-3p, hsa-miR-1468-3p, hsa-miR-146b-5p, hsa-miR-148a-3p, hsa-miR-148b-3p, hsa-miR-149-3p, hsa-miR-149-5p, hsa-miR-150-5p, hsa-miR-151a-5p, hsa-miR-152-3p, hsa-miR-155-5p, hsa-miR-15a-5p, hsa-miR-15b-5p, hsa-miR-16-2-3p, hsa-miR-16-5p, hsa-miR-17-5p, hsa-miR-181b-2-3p, hsa-miR-181b-3p, hsa-miR-1825, hsa-miR-1827, hsa-miR-184, hsa-miR-185-5p, hsa-miR-186-3p, hsa-miR-186-5p, hsa-miR-187-5p,
hsa-miR-18a-3p, hsa-miR-1910-3p, hsa-miR-1911-5p, hsa-miR-192-3p, hsa-miR-192-5p, hsa-miR-193b-3p, hsa-miR-194-5p, hsa-miR-195-3p, hsa-miR-195-5p, hsa-miR-197-3p, hsa-miR-1976, hsa-miR-19a-3p, hsa-miR-19b-3p, hsa-miR-203b-3p, hsa-miR-204-3p, hsa-miR-204-5p, hsa-miR-20a-5p, hsa-miR-20b-5p, hsa-miR-21-5p, hsa-miR-211-5p, hsa-miR-2115-5p, hsa-miR-212-3p, hsa-miR-212-5p, hsa-miR-214-3p, hsa-miR-214-5p,
hsa-miR-215-5p, hsa-miR-218-5p, hsa-miR-219a-2-3p, hsa-miR-219b-3p, hsa-miR-221-3p, hsa-miR-222-3p, hsa-miR-223-5p, hsa-miR-2277-3p, hsa-miR-23a-5p, hsa-miR-23b-5p, hsa-miR-24-3p, hsa-miR-2467-3p, hsa-miR-25-3p, hsa-miR-2682-5p, hsa-miR-26a-5p, hsa-miR-29a-3p, hsa-miR-300, hsa-miR-301a-3p, hsa-miR-301b-3p, hsa-miR-302a-3p, hsa-miR-302b-3p, hsa-miR-302c-3p, hsa-miR-302c-5p, hsa-miR-302d-3p, hsa-miR-302e,
hsa-miR-302f, hsa-miR-30a-5p, hsa-miR-30c-5p, hsa-miR-30d-5p, hsa-miR-31-3p, hsa-miR-31-5p, hsa-miR-3120-3p, hsa-miR-3121-3p, hsa-miR-3133, hsa-miR-3135b, hsa-miR-3144-5p, hsa-miR-3150a-3p, hsa-miR-3166, hsa-miR-3175, hsa-miR-3180-5p, hsa-miR-3192-5p, hsa-miR-3197, hsa-miR-320a-3p, hsa-miR-320c, hsa-miR-323a-3p, hsa-miR-324-5p, hsa-miR-325, hsa-miR-326, hsa-miR-328-3p, hsa-miR-329-3p,
hsa-miR-330-3p, hsa-miR-335-5p, hsa-miR-33a-3p, hsa-miR-33a-5p, hsa-miR-33b-5p, hsa-miR-34a-5p, hsa-miR-34b-5p, hsa-miR-34c-3p, hsa-miR-3613-3p, hsa-miR-3616-3p, hsa-miR-3619-3p, hsa-miR-3619-5p, hsa-miR-362-3p, hsa-miR-3620-3p, hsa-miR-3649, hsa-miR-3652, hsa-miR-3660, hsa-miR-3663-5p, hsa-miR-3664-5p, hsa-miR-3666, hsa-miR-3672, hsa-miR-3678-3p, hsa-miR-3680-3p, hsa-miR-3690, hsa-miR-3691-3p,
hsa-miR-3692-5p, hsa-miR-372-3p, hsa-miR-373-3p, hsa-miR-374b-3p, hsa-miR-376a-3p, hsa-miR-378a-3p, hsa-miR-378a-5p, hsa-miR-381-3p, hsa-miR-382-3p, hsa-miR-383-3p, hsa-miR-3908, hsa-miR-3910, hsa-miR-3918, hsa-miR-3919, hsa-miR-3921, hsa-miR-3934-5p, hsa-miR-3940-5p, hsa-miR-3941, hsa-miR-3942-5p, hsa-miR-410-3p, hsa-miR-412-3p, hsa-miR-421, hsa-miR-423-3p, hsa-miR-424-5p, hsa-miR-4252,
hsa-miR-4256, hsa-miR-4263, hsa-miR-4266, hsa-miR-4270, hsa-miR-4279, hsa-miR-4284, hsa-miR-4294, hsa-miR-4295, hsa-miR-4306, hsa-miR-4308, hsa-miR-4312, hsa-miR-4314, hsa-miR-4328, hsa-miR-4420, hsa-miR-4430, hsa-miR-4436b-3p, hsa-miR-4438, hsa-miR-4441, hsa-miR-4466, hsa-miR-4485-5p, hsa-miR-4495, hsa-miR-449c-5p, hsa-miR-4507, hsa-miR-4509, hsa-miR-4510,
hsa-miR-4514, hsa-miR-4522, hsa-miR-4524a-3p, hsa-miR-4524b-3p, hsa-miR-4525, hsa-miR-4526, hsa-miR-4528, hsa-miR-454-3p, hsa-miR-455-3p, hsa-miR-4632-5p, hsa-miR-4634, hsa-miR-4635, hsa-miR-4639-3p, hsa-miR-4643, hsa-miR-4644, hsa-miR-4646-5p, hsa-miR-4653-5p, hsa-miR-4659a-3p, hsa-miR-4659b-3p, hsa-miR-466, hsa-miR-4665-5p, hsa-miR-4666a-5p, hsa-miR-4667-5p, hsa-miR-4668-3p, hsa-miR-4680-5p,
hsa-miR-4682, hsa-miR-4684-5p, hsa-miR-4686, hsa-miR-4690-3p, hsa-miR-4690-5p, hsa-miR-4692, hsa-miR-4695-5p, hsa-miR-4698, hsa-miR-4699-3p, hsa-miR-4700-5p, hsa-miR-4703-5p, hsa-miR-4714-5p, hsa-miR-4715-3p, hsa-miR-4716-3p, hsa-miR-4717-5p, hsa-miR-4719, hsa-miR-4721, hsa-miR-4722-3p, hsa-miR-4722-5p, hsa-miR-4723-5p, hsa-miR-4727-5p, hsa-miR-4728-5p, hsa-miR-4731-5p, hsa-miR-4739, hsa-miR-4740-3p,
hsa-miR-4744, hsa-miR-4746-3p, hsa-miR-4755-5p, hsa-miR-4756-3p, hsa-miR-4756-5p, hsa-miR-4757-5p, hsa-miR-4763-3p, hsa-miR-4766-3p, hsa-miR-4768-3p, hsa-miR-4769-3p, hsa-miR-4776-5p, hsa-miR-4777-3p, hsa-miR-4779, hsa-miR-4785, hsa-miR-4789-5p, hsa-miR-4795-3p, hsa-miR-4799-5p, hsa-miR-4803, hsa-miR-484, hsa-miR-485-3p, hsa-miR-491-3p, hsa-miR-495-3p, hsa-miR-497-5p, hsa-miR-498-5p, hsa-miR-5002-5p,
hsa-miR-5003-3p, hsa-miR-5006-3p, hsa-miR-5007-3p, hsa-miR-5010-5p, hsa-miR-503-5p, hsa-miR-504-3p, hsa-miR-504-5p, hsa-miR-505-5p, hsa-miR-506-5p, hsa-miR-5089-5p, hsa-miR-5094, hsa-miR-510-3p, hsa-miR-512-3p, hsa-miR-513b-3p, hsa-miR-513b-5p, hsa-miR-516a-3p, hsa-miR-516b-3p, hsa-miR-517-5p, hsa-miR-5187-5p, hsa-miR-5193, hsa-miR-519d-3p, hsa-miR-520a-3p, hsa-miR-520a-5p, hsa-miR-520b-3p, hsa-miR-520c-3p,
hsa-miR-520d-3p, hsa-miR-520d-5p, hsa-miR-520e-3p, hsa-miR-524-5p, hsa-miR-525-5p, hsa-miR-526b-3p, hsa-miR-539-3p, hsa-miR-541-3p, hsa-miR-542-5p, hsa-miR-545-3p, hsa-miR-548a-5p, hsa-miR-548ab, hsa-miR-548ad-5p, hsa-miR-548ae-5p, hsa-miR-548aj-5p, hsa-miR-548ak, hsa-miR-548am-5p, hsa-miR-548an, hsa-miR-548ap-5p, hsa-miR-548aq-5p, hsa-miR-548ar-5p, hsa-miR-548as-5p, hsa-miR-548at-5p, hsa-miR-548au-5p, hsa-miR-548av-5p,
hsa-miR-548aw, hsa-miR-548ay-5p, hsa-miR-548az-5p, hsa-miR-548b-5p, hsa-miR-548bb-5p, hsa-miR-548c-3p, hsa-miR-548c-5p, hsa-miR-548d-5p, hsa-miR-548e-5p, hsa-miR-548f-5p, hsa-miR-548g-5p, hsa-miR-548h-5p, hsa-miR-548i, hsa-miR-548j-5p, hsa-miR-548k, hsa-miR-548l, hsa-miR-548n, hsa-miR-548o-5p, hsa-miR-548p, hsa-miR-548t-5p, hsa-miR-548v, hsa-miR-548w, hsa-miR-548x-5p, hsa-miR-548y, hsa-miR-551b-5p,
hsa-miR-5571-5p, hsa-miR-5582-5p, hsa-miR-5589-5p, hsa-miR-559, hsa-miR-5685, hsa-miR-5688, hsa-miR-5689, hsa-miR-5692a, hsa-miR-5698, hsa-miR-576-5p, hsa-miR-578, hsa-miR-582-5p, hsa-miR-583, hsa-miR-590-5p, hsa-miR-602, hsa-miR-603, hsa-miR-605-3p, hsa-miR-6071, hsa-miR-6074, hsa-miR-6077, hsa-miR-6079, hsa-miR-6125, hsa-miR-6127, hsa-miR-6129, hsa-miR-6130,
hsa-miR-6131, hsa-miR-6132, hsa-miR-6133, hsa-miR-615-3p, hsa-miR-6165, hsa-miR-619-5p, hsa-miR-623, hsa-miR-624-3p, hsa-miR-625-5p, hsa-miR-627-5p, hsa-miR-628-3p, hsa-miR-640, hsa-miR-646, hsa-miR-6504-3p, hsa-miR-6506-5p, hsa-miR-6507-5p, hsa-miR-6510-5p, hsa-miR-6511a-3p, hsa-miR-6511a-5p, hsa-miR-6511b-3p, hsa-miR-6511b-5p, hsa-miR-6513-3p, hsa-miR-6514-3p, hsa-miR-652-3p, hsa-miR-654-5p,
hsa-miR-658, hsa-miR-660-3p, hsa-miR-671-5p, hsa-miR-6719-3p, hsa-miR-6727-3p, hsa-miR-6730-3p, hsa-miR-6731-5p, hsa-miR-6734-5p, hsa-miR-6735-5p, hsa-miR-6742-3p, hsa-miR-6744-3p, hsa-miR-6747-3p, hsa-miR-675-5p, hsa-miR-6750-5p, hsa-miR-6751-5p, hsa-miR-6752-3p, hsa-miR-6754-3p, hsa-miR-6754-5p, hsa-miR-6755-3p, hsa-miR-6758-5p, hsa-miR-6763-5p, hsa-miR-6765-5p, hsa-miR-6769a-5p, hsa-miR-6769b-5p, hsa-miR-6777-3p,
hsa-miR-6777-5p, hsa-miR-6778-3p, hsa-miR-6781-5p, hsa-miR-6782-3p, hsa-miR-6783-3p, hsa-miR-6785-5p, hsa-miR-6790-3p, hsa-miR-6791-3p, hsa-miR-6792-5p, hsa-miR-6793-3p, hsa-miR-6793-5p, hsa-miR-6794-3p, hsa-miR-6794-5p, hsa-miR-6795-5p, hsa-miR-6797-5p, hsa-miR-6803-5p, hsa-miR-6804-5p, hsa-miR-6807-5p, hsa-miR-6808-5p, hsa-miR-6811-3p, hsa-miR-6811-5p, hsa-miR-6817-5p, hsa-miR-6820-5p, hsa-miR-6821-3p, hsa-miR-6822-5p,
hsa-miR-6825-5p, hsa-miR-6827-5p, hsa-miR-6828-3p, hsa-miR-6828-5p, hsa-miR-6829-3p, hsa-miR-6832-3p, hsa-miR-6834-3p, hsa-miR-6834-5p, hsa-miR-6836-5p, hsa-miR-6837-3p, hsa-miR-6838-5p, hsa-miR-6841-3p, hsa-miR-6843-3p, hsa-miR-6847-3p, hsa-miR-6848-3p, hsa-miR-6852-5p, hsa-miR-6856-3p, hsa-miR-6856-5p, hsa-miR-6864-3p, hsa-miR-6866-5p, hsa-miR-6868-3p, hsa-miR-6870-5p, hsa-miR-6873-5p, hsa-miR-6875-3p, hsa-miR-6878-3p,
hsa-miR-6878-5p, hsa-miR-6879-5p, hsa-miR-6883-5p, hsa-miR-6887-3p, hsa-miR-6887-5p, hsa-miR-6889-5p, hsa-miR-6890-3p, hsa-miR-6893-5p, hsa-miR-6895-5p, hsa-miR-7-1-3p, hsa-miR-7-2-3p, hsa-miR-7106-3p, hsa-miR-7109-5p, hsa-miR-7111-5p, hsa-miR-7113-3p, hsa-miR-7151-3p, hsa-miR-7158-3p, hsa-miR-7162-5p, hsa-miR-744-5p, hsa-miR-761, hsa-miR-764, hsa-miR-767-3p, hsa-miR-769-3p, hsa-miR-7843-5p, hsa-miR-7977,
hsa-miR-802, hsa-miR-8054, hsa-miR-8055, hsa-miR-8063, hsa-miR-8064, hsa-miR-8075, hsa-miR-8079, hsa-miR-8081, hsa-miR-8085, hsa-miR-8089, hsa-miR-8485, hsa-miR-873-5p, hsa-miR-877-3p, hsa-miR-877-5p, hsa-miR-892b, hsa-miR-892c-5p, hsa-miR-92a-1-5p, hsa-miR-92a-2-5p, hsa-miR-92a-3p, hsa-miR-92b-5p, hsa-miR-93-3p, hsa-miR-93-5p, hsa-miR-937-5p, hsa-miR-939-3p, hsa-miR-939-5p,
hsa-miR-940, hsa-miR-942-5p, hsa-miR-944, hsa-miR-95-5p, hsa-miR-99a-5p
